Bos taurus papillomavirus 3: curated Gene Ontology annotations
Source: UniProt-GOA
Evidence codes: ISS sequence or structural similarity

host cell nucleus (cellular component, GO:0042025)
- P0DOD7 (Protein E8^E2C): located in, ISS
